# centronuclear myopathy 2

Organism: Caenorhabditis elegans
Source: Alliance of Genome Resources disease annotations
Evidence codes: IEA electronic annotation

An autosomal recessive centronuclear myopathy that has material basis in homozygous or compound heterozygous mutation in BIN1 on 2q14.3.

Associated genes (1):
- amph-1 (Amphiphysin): implicated via orthology, IEA based on Amph (Dme), BIN1 (Hsa)

Identifier: DOID:0111220
Synonyms: autosomal recessive centronuclear myopathy 2; BIN1-RELATED CONDITION; CNM2
Parent terms: is a autosomal recessive centronuclear myopathy; is a congenital structural myopathy
